# UNC5D

Organism: Homo sapiens
Source: miEAA, miRTarBase mature

microRNAs (12):
- hsa-miR-527
- hsa-miR-450b-5p
- hsa-miR-124-3p
- hsa-miR-145-5p
- hsa-miR-5195-3p
- hsa-miR-507
- hsa-miR-4328
- hsa-miR-557
- hsa-miR-129-5p
- hsa-miR-3680-3p
- hsa-miR-548aw
- hsa-miR-518a-5p
